Set: Macrophage Brain Human
Species: Homo sapiens
Database: Enrichr library CellMarker 2024
Set type: marker genes of a cell type
Resource: http://bio-bigdata.hrbmu.edu.cn/CellMarker/

Genes (94):
- AIF1 (allograft inflammatory factor 1)
- APOC1 (apolipoprotein C1)
- ARG2 (arginase 2)
- BHLHE40 (basic helix-loop-helix family member e40)
- BST2 (bone marrow stromal cell antigen 2)
- C1QA (complement C1q A chain)
- C1QC (complement C1q C chain)
- C3AR1 (complement C3a receptor 1)
- CCR2 (C-C motif chemokine receptor 2)
- CCR7 (C-C motif chemokine receptor 7)
- CD14 (CD14 molecule)
- CD163 (CD163 molecule)
- CD68 (CD68 molecule)
- CD74 (CD74 molecule)
- CD80 (CD80 molecule)
- CD93 (CD93 molecule)
- CIB1 (calcium and integrin binding 1)
- CIITA (class II major histocompatibility complex transactivator)
- CREM (cAMP responsive element modulator)
- CSF1R (colony stimulating factor 1 receptor)
- CX3CR1 (C-X3-C motif chemokine receptor 1)
- CYBB (cytochrome b-245 beta chain)
- CYRIA (CYFIP related Rac1 interactor A)
- CYTH1 (cytohesin 1)
- DOK3 (docking protein 3)
- DSE (dermatan sulfate epimerase)
- EMB (embigin)
- F13A1 (coagulation factor XIII A chain)
- FCER1G (Fc epsilon receptor Ig)
- FCGR1A (Fc gamma receptor Ia)
- FCGR3A (Fc gamma receptor IIIa)
- FGR (FGR proto-oncogene, Src family tyrosine kinase)
- FOSL2 (FOS like 2, AP-1 transcription factor subunit)
- FPR3 (formyl peptide receptor 3)
- FXYD5 (FXYD domain containing ion transport regulator 5)
- GPR132 (G protein-coupled receptor 132)
- GPR65 (G protein-coupled receptor 65)
- HLA-DMB (major histocompatibility complex, class II, DM beta)
- HLA-DQA1 (major histocompatibility complex, class II, DQ alpha 1)
- HLA-DRB5 (major histocompatibility complex, class II, DR beta 5)
- HMOX1 (heme oxygenase 1)
- IFITM2 (interferon induced transmembrane protein 2)
- IFNGR1 (interferon gamma receptor 1)
- IGF2BP3 (insulin like growth factor 2 mRNA binding protein 3)
- IL10 (interleukin 10)
- IL1RN (interleukin 1 receptor antagonist)
- IQGAP1 (IQ motif containing GTPase activating protein 1)
- IRF1 (interferon regulatory factor 1)
- ISG15 (ISG15 ubiquitin like modifier)
- ITGA4 (integrin subunit alpha 4)
- KYNU (kynureninase)
- LGALS13 (galectin 13)
- LY6E (lymphocyte antigen 6 family member E)
- LYVE1 (lymphatic vessel endothelial hyaluronan receptor 1)
- LYZ (lysozyme)
- MARCO (macrophage receptor with collagenous structure)
- METRNL (meteorin like, glial cell differentiation regulator)
- MNDA (myeloid cell nuclear differentiation antigen)
- MRC1 (mannose receptor C-type 1)
- MS4A4A (membrane spanning 4-domains A4A)
- MS4A6A (membrane spanning 4-domains A6A)
- MSR1 (macrophage scavenger receptor 1)
- MXD1 (MAX dimerization protein 1)
- MXRA8 (matrix remodeling associated 8)
- NFIL3 (nuclear factor, interleukin 3 regulated)
- NPM3 (nucleophosmin/nucleoplasmin 3)
- PADI1 (peptidyl arginine deiminase 1)
- PDE4B (phosphodiesterase 4B)
- PIM1 (Pim-1 proto-oncogene, serine/threonine kinase)
- PLBD1 (phospholipase B domain containing 1)
- PLTP (phospholipid transfer protein)
- PTPN7 (protein tyrosine phosphatase non-receptor type 7)
- PTPRC (protein tyrosine phosphatase receptor type C)
- S100A11 (S100 calcium binding protein A11)
- S1PR1 (sphingosine-1-phosphate receptor 1)
- SAMHD1 (SAM and HD domain containing deoxynucleoside triphosphate triphosphohydrolase 1)
- SELL (selectin L)
- SH3BGRL (SH3 domain binding glutamate rich protein like)
- SIGLEC1 (sialic acid binding Ig like lectin 1)
- SLC66A3 (solute carrier family 66 member 3)
- SPI1 (Spi-1 proto-oncogene)
- SPINT2 (serine peptidase inhibitor, Kunitz type 2)
- SYNGR2 (synaptogyrin 2)
- TCF7 (transcription factor 7)
- TEK (TEK receptor tyrosine kinase)
- TGFBI (transforming growth factor beta induced)
- THBD (thrombomodulin)
- TLR2 (toll like receptor 2)
- TMEM119 (transmembrane protein 119)
- TNFSF13 (TNF superfamily member 13)
- TREM1 (triggering receptor expressed on myeloid cells 1)
- TYROBP (transmembrane immune signaling adaptor TYROBP)
- VOPP1 (VOPP1 WW domain binding protein)
- YAP1 (Yes1 associated transcriptional regulator)
